Organism: Homo sapiens
Source: Enrichr
Each entry lists human proteins that interact, or are predicted to interact, with a virus or viral protein.

## Norovirus Hu/GII.12/CGMH42/2010/TW VP2
Genes: YWHAG, YWHAE, YWHAB, YWHAQ, SFN, YWHAZ, YWHAH

## Norovirus Hu/GII.12/HS206/2010/USA VP2
Genes: YWHAG, YWHAE, YWHAB, YWHAQ, SFN, YWHAZ, YWHAH

## Norovirus Hu/GII.12/HS210/2010/USA small basic protein VP2
Genes: YWHAG, YWHAE, YWHAB, YWHAQ, SFN, YWHAZ, YWHAH

## Norovirus Hu/GII.2/HS255/2011/USA viral genome-linked protein (gene: POL)
Genes: SRC, GSK3B, STAT1, STAT3, CTNNB1, CDK2, GRB2, TRIB3

## Norovirus Hu/GII.3/HK71/1978/CHN viral genome-linked protein (gene: POL)
Genes: SRC, STAT1, CSNK2A1, STAT3, CTNNB1, CDK2, GRB2, TRIB3

## Norovirus Hu/GII.3/HK71/1978/CHN RNA-directed RNA polymerase (gene: POL)
Genes: YWHAG, YWHAE, YWHAB, YWHAQ, SFN, YWHAZ, YWHAH, SNX6

## Norovirus Hu/GII.4/Caringbah/NSW409G/2011/AU VP2
Genes: YWHAG, YWHAE, YWHAB, YWHAQ, SFN, YWHAZ, YWHAH

## Norovirus Hu/GII.4/MD-2004/2004/US VP2
Genes: YWHAG, YWHAE, YWHAB, YWHAQ, SFN, YWHAZ, YWHAH

## Norovirus Hu/GII.4/NIHIC17.5/2012/USA viral genome-linked protein (gene: POL)
Genes: SRC, STAT1, CSNK2A1, STAT3, CTNNB1, CDK2, GRB2, TRIB3

## Norovirus Hu/GII.4/NIHIC17.6/2012/USA viral genome-linked protein (gene: POL)
Genes: SRC, STAT1, CSNK2A1, STAT3, CTNNB1, CDK2, GRB2, TRIB3

## Norovirus Hu/GII.4/NIHIC17.8/2013/USA viral genome-linked protein (gene: POL)
Genes: SRC, STAT1, CSNK2A1, STAT3, CTNNB1, CDK2, GRB2, TRIB3

## Norovirus Hu/GII.4/NIHIC17.9/2013/USA viral genome-linked protein (gene: POL)
Genes: SRC, GSK3B, STAT1, CSNK2A1, STAT3, CTNNB1, CDK2, GRB2

## Norovirus Hu/GII.4/NIHIC2.2/2010/USA RNA-directed RNA polymerase (gene: POL)
Genes: YWHAG, YWHAE, YWHAB, YWHAQ, SFN, YWHAZ, YWHAH, SNX6

## Norovirus Hu/GII.4/NIHIC2.3/2010/USA RNA-directed RNA polymerase (gene: POL)
Genes: YWHAG, YWHAE, YWHAB, YWHAQ, SFN, YWHAZ, YWHAH, SNX6

## Norovirus Hu/GII.6/CHDC4073/1984/USA RNA-directed RNA polymerase (gene: POL)
Genes: MYL12A, UBC, MYL9, TERF2, MYL12B, TP53

## Norovirus Hu/GII.6/GZ2010-L96/Guangzhou/CHN/2011 minor viral capsid protein (gene: VP2)
Genes: YWHAG, YWHAE, YWHAB, YWHAQ, SFN, YWHAZ, YWHAH

## Norovirus Hu/GII.g-GII.12/Gunnedah/NSW895P/2010/AU VP2
Genes: YWHAG, YWHAE, YWHAB, YWHAQ, SFN, YWHAZ, YWHAH

## Norovirus Hu/GII.g-GII.12/Wahroonga/NSW004P/2009/AU VP2
Genes: YWHAG, YWHAE, YWHAB, YWHAQ, SFN, YWHAZ, YWHAH

## Norovirus Hu/GII/BG1C0004/2010/BGD capsid protein VP2 (gene: VP2)
Genes: YWHAG, YWHAE, YWHAB, YWHAQ, SFN, YWHAZ, YWHAH

## Norovirus Hu/GII/BG1C0204/2011/BGD capsid protein VP2 (gene: VP2)
Genes: YWHAG, YWHAE, YWHAB, YWHAQ, SFN, YWHAZ, YWHAH

## Norovirus Hu/GII/BG1C0241-33/2011/BGD capsid protein VP2 (gene: VP2)
Genes: YWHAG, YWHAE, YWHAB, YWHAQ, SFN, YWHAZ, YWHAH

## Norovirus Hu/GII/Seoul1055/KOR/2010 minor capsid protein
Genes: YWHAG, YWHAE, YWHAB, YWHAQ, SFN, YWHAZ, YWHAH

## O'nyong-nyong virus E3 protein
Genes: SRC, ARHGEF4, ATM, GRB2, ELAVL1, EGFR

## Orf virus ORF131 putative membrane protein
Genes: SRC, BAG3, CD8B, MXRA8, GRB2

## Orf virus ORF049 hypothetical protein
Genes: YWHAG, YWHAE, YWHAB, YWHAQ, SFN, YWHAZ, YWHAH

## Orf virus ORF092 hypothetical protein
Genes: YWHAG, YWHAE, YWHAB, YWHAQ, SFN, YWHAZ, YWHAH

## Orf virus ORF040 putative glutaredoxin 2
Genes: SRC, STAT1, BAG3, STAT3, ARHGEF4, FN1, GRB2, VCAM1

## Orf virus ORF063 hypothetical protein
Genes: SRC, STAT1, STAT3, GRB2, ESR1

## Orf virus ORF075 putative rifampicin resistance protein
Genes: YWHAG, YWHAE, YWHAB, YWHAQ, SFN, YWHAZ, YWHAH

## Orf virus ORF114 hypothetical protein
Genes: YWHAG, YWHAE, YWHAB, YWHAQ, SFN, YWHAZ, YWHAH

## Orf virus ORF050 DNA-binding virion core protein VP8
Genes: YWHAG, YWHAE, YWHAB, YWHAQ, SFN, YWHAZ, YWHAH

## Orf virus ORF080 virion core protein
Genes: YWHAG, YWHAE, YWHAB, YWHAQ, SFN, YWHAZ, YWHAH

## Orf virus ORF118 hypothetical protein
Genes: YWHAG, YWHAE, YWHAB, YWHAQ, SFN, YWHAZ, YWHAH

## Orf virus ORF068 NTPase
Genes: YWHAE, YWHAQ, ATM, GRB2, YWHAZ

## Orf virus ORF115 hypothetical protein
Genes: YWHAG, YWHAE, YWHAB, YWHAQ, SFN, YWHAZ, YWHAH

## Orf virus ORF096 hypothetical protein
Genes: YWHAG, YWHAE, YWHAB, YWHAQ, SFN, YWHAZ, YWHAH

## Orf virus ORF083 early transcription factor VETFL
Genes: YWHAG, YWHAE, YWHAB, YWHAQ, SFN, YWHAZ, YWHAH

## Orf virus ORF120 hypothetical protein
Genes: YWHAG, YWHAE, YWHAB, YWHAQ, SFN, YWHAZ, YWHAH

## Orf virus ORF093 predicted myristylated protein
Genes: YWHAG, YWHAE, YWHAB, YWHAQ, SFN, YWHAZ, YWHAH

## Orf virus ORF034 hypothetical protein
Genes: YWHAG, YWHAE, YWHAB, YWHAQ, SFN, YWHAZ, YWHAH


Collection: Virus-Host PPI P-HIPSTer 2020
